Compound: C[Nle-Arg-D-Phe-Arg-Trp-Glu]-NH2
Species: Homo sapiens
Database: Probes & Drugs

Targets (4):
- MC1R (melanocortin 1 receptor): cellular pActivity 5.85
- MC3R (melanocortin 3 receptor): cellular pActivity 7.88
- MC5R (melanocortin 5 receptor): cellular pActivity 7.17
- MC4R (melanocortin 4 receptor): cellular pActivity 6.66
